Term: Bjornstad syndrome
Species: Homo sapiens
Database: DISEASES (Jensen lab), knowledge channel; confidence from 1 to 5
Description: A syndrome that is characterized by early onset of hearing loss and hair loss due to pili torti, has material basis in homozygous or compound heterozygous mutation in the BCS1L gene on chromosome 2q35.
Identifier: DOID:0050677
Synonyms: BJS; deafness and pili torti, Bjornstad type; deafness-pili torti-hypogonadism syndrome; pili torti and nerve deafness; pili torti-deafness syndrome; pili torti-sensorineural hearing loss
Parent terms: is a autosomal recessive disease; is a sensorineural hearing loss; is a syndrome; is a hair disease; is a mitochondrial metabolism disease

Genes annotated directly (1):
- BCS1L (BCS1 ubiquinol-cytochrome c reductase complex chaperone): confidence 5, MedlinePlus
